Organism: Homo sapiens
Source: Harmonizome dataset Pathway Commons Protein-Protein Interactions
Set type: interacting protein
Association: protein-protein associations from low-throughput or high-throughput protein-protein interaction data
Measurement: association by data aggregation

Genes (27):
- POLR1D (RNA polymerase I and III subunit D)
- POLR3C (RNA polymerase III subunit C)
- POLR3K (RNA polymerase III subunit K)
- POLR3E (RNA polymerase III subunit E)
- POLR2F (RNA polymerase II, I and III subunit F)
- POLR2K (RNA polymerase II, I and III subunit K)
- CRCP (CGRP receptor component)
- POLR3B (RNA polymerase III subunit B)
- SOX2 (SRY-box transcription factor 2)
- ELAVL1 (ELAV like RNA binding protein 1)
- RFX1 (regulatory factor X1)
- POLR3GL (RNA polymerase III subunit GL)
- POLR2L (RNA polymerase II, I and III subunit L)
- UBC (ubiquitin C)
- NFIC (nuclear factor I C)
- NFIX (nuclear factor I X)
- GRK5 (G protein-coupled receptor kinase 5)
- POLR2H (RNA polymerase II, I and III subunit H)
- POLR1C (RNA polymerase I and III subunit C)
- POLR2E (RNA polymerase II, I and III subunit E)
- POLR3D (RNA polymerase III subunit D)
- POLR3F (RNA polymerase III subunit F)
- SUMO1 (small ubiquitin like modifier 1)
- POLR3G (RNA polymerase III subunit G)
- POLR3A (RNA polymerase III subunit A)
- EED (embryonic ectoderm development)
- POLR3H (RNA polymerase III subunit H)

Set: NFIB
nuclear factor I/B.  (NCBI Entrez Gene Database, 4781)
Link: http://www.ncbi.nlm.nih.gov/gene/4781
